# Phacomatosis fourth

Organism: Homo sapiens
Source: Enrichr library Rare Diseases GeneRIF ARCHS4 Predictions
Set type: genes associated with a disease
Resource: https://www.ncbi.nlm.nih.gov/gene/about-generif

Genes (200):
AC006509.7, ADNP, AFG2A, AGO3, AKR1B15, ALG11, ANKRD44, AP000769.1, ARID1B, ARID2, ASB3, ATAD2B, ATP9B, ATR, B4GALNT2, BAG4, BCL10, BDP1, BIRC6, BLOC1S6, BLTP1, BNIP3L, BROX, CCDC125, CCNC,
CDKL1, CEP350, CFAP69, CLN5, COA1, CRABP2, CYB5R4, CYCS, CYP26B1, DBH, DCAF10, DCLRE1C, DDHD1, DDX6, DENND4A, DMXL1, DNAJC24, DOCK11, DOCK8, DR1, EIF4E, EPB41, ETNK1, EYA1, FAM163A,
FAM228B, FAM241A, FAM76A, FGF13, FRK, FRYL, GBP1P1, GON4L, GPATCH2L, GTF2H2, GVINP1, HELB, HELZ, HERC1, HNRNPA1P54, INO80D, INTU, KIAA1328, KMT2C, KPNA6, LCLAT1, LIN7C, LNPEP, LSM12, LYRM7,
LYST, MAP3K1, MAP3K2, MAPK1IP1L, MARVELD2, MBD5, MDM4, MGA, MIER1, MKLN1, MORC3, MPHOSPH9, MPV17L, MRPL42, MYCBP2, N4BP2L2, NAPG, NDUFAF7, NHLRC2, NIPBL, NUDT19, NUP155, NUP43, OGT, PARD6B,
PATJ, PCNX2, PDE3B, PDGFA, PDS5B, PHC3, PHOX2A, PIAS2, PLCG2, POU5F2, PPM1N, PPP2R5C, PPP6R3, PRDX3, PRELID3B, PSMB3, PTEN, RAB33B, RAD52, RAD54L2, RAPGEF6, RBBP5, RBM26, RC3H1, REV3L,
RICTOR, RNASEH2B, RNF152, RNF213, RO60, RP11-455G16.1, RP11-589F5.4, RPAP2, RPS2P45, RSRC1, SAMD12, SAR1B, SCAF11, SEC22B, SENP5, SFT2D2, SFXN1, SLC30A7, SLC60A2, SLFN12L, SMAD2, SMCHD1, SMG1, SMG1P1, SMG1P3,
SNX13, SORL1, SPATA6L, SPG11, STK4, SUZ12P1, SYNE2, TASOR, THADA, THAP5, THUMPD1, TIGD1, TMED4, TMEM14EP, TMEM182, TMEM209, TMEM33, TNRC6B, TOR1AIP2, TPP2, TRPM7, TSPYL1, TTC39C, UBA6, UBR2,
USP15, USP34, UTRN, VCPIP1, VPS13B, VPS13C, WDR36, XRCC2, XRN1, ZBTB20, ZBTB37, ZNF121, ZNF124, ZNF207, ZNF24, ZNF264, ZNF37A, ZNF451, ZNF460, ZNF483, ZNF780B, ZNF891, ZNF91, ZNG1A, ZNG1E
